SUMO1 (Homo sapiens): relations recorded in MSigDB transcription factor motif sets

SUMO1 has its expression controlled by ATF2; E2F1; E2F4; E4F1; ELK1; FOXF2; FOXJ1; FOXN1; FOXO3; FOXO4; FOXQ1; GABPA; GABPB2; HLF; MAZ; NFIL3; PAX6; RB1; TFDP1; TFDP2.